GO term: synaptic vesicle endocytosis
Species: Macaca mulatta
Database: Gene Ontology annotations
Description: A vesicle-mediated transport process, in which the synaptic vesicle membrane constituents are retrieved from the presynaptic membrane on the axon terminal after neurotransmitter secretion by exocytosis. Synaptic vesicle endocytosis can occur via clathrin-dependent and clathrin-independent mechanisms.
Identifier: GO:0048488
Parent terms: is a presynaptic endocytosis; part of synaptic vesicle recycling
Child terms with annotated genes: synaptic vesicle budding from presynaptic endocytic zone membrane (5); synaptic vesicle uncoating (1); clathrin-dependent synaptic vesicle endocytosis (2)
Aspect: biological process
Evidence codes: IBA biological aspect of ancestor; IEA electronic annotation; ISS sequence or structural similarity

Genes annotated directly (5):
- SYNJ2 (synaptojanin 2): involved in, IBA; IEA
- SYNJ1 (synaptojanin 1): involved in, IBA; IEA
- SNCB (synuclein beta): involved in, IEA; IBA
- FCHO2 (FCH and mu domain containing endocytic adaptor 2): involved in, IBA; IEA
- VAMP2 (vesicle associated membrane protein 2): involved in, ISS

Genes annotated directly: involved in, IEA (18):
- AP2A2 (adaptor related protein complex 2 subunit alpha 2)
- PACSIN1 (protein kinase C and casein kinase substrate in neurons 1)
- AP2B1 (adaptor related protein complex 2 subunit beta 1)
- EPS15L1 (epidermal growth factor receptor pathway substrate 15 like 1)
- PIK3C3 (phosphatidylinositol 3-kinase catalytic subunit type 3)
- EPHX4 (epoxide hydrolase 4)
- AP2M1 (adaptor related protein complex 2 subunit mu 1)
- CAPN2 (calpain 2)
- AP3B2 (adaptor related protein complex 3 subunit beta 2)
- AP2A1 (adaptor related protein complex 2 subunit alpha 1)
- ITSN1 (intersectin 1)
- CANX (calnexin)
- SH3GL1 (SH3 domain containing GRB2 like 1, endophilin A2)
- DNM3 (dynamin 3)
- AP3M2 (adaptor related protein complex 3 subunit mu 2)
- A0A1D5QGH4
- STX1A (syntaxin 1A)
- DIAPH1 (diaphanous related formin 1)

Genes annotated directly: involved in, IBA (8):
AMPH BLTP1 NLGN3 OPHN1 SH3GL2 SNCA SNCG STON2

Further genes annotated to more specific terms (6):
DNAJC6, ITSN2, DNM2, MX2, MX1, DNM1
